Gene list: membrane lipid metabolic process (GO:0006643)
Species: Drosophila melanogaster
Database: FlyEnrichr library GO Biological Process GeneRIF
Set type: genes linked to the term through PubMed papers that mention both

Genes (10):
Egfr, trpl, Gclc, ATP6AP2, Desat1, Sac1, Esyt2, rst, Graf, hh
